hereditary neutrophilia
Mus musculus, Rat Genome Database disease ontology annotations

A leukocyte disease characterized by autosomal dominant inheritance of lifelong, persistent elevated neutrophil counts primarily consisting of segmented neutrophils that has material basis in heterozygous mutation in the colony stimulating factor 3 receptor (CSF3R) gene on chromosome 1p34.

Identifier: DOID:0090120
Parent terms: is a autosomal dominant disease; is a leukocyte disease
Evidence codes: IAGP association of genotype and phenotype; ISO sequence orthology

Genes annotated directly (1):
- Csf3r (colony stimulating factor 3 receptor): IAGP from MouseDO; ISO from CTD; ISO from OMIM; 1 more
